Organism: Mus musculus
Source: miEAA, GO Annotations indirect mature

microRNAs (15):
- mmu-miR-127-3p
- mmu-miR-9-5p
- mmu-miR-26a-5p
- mmu-miR-712-5p
- mmu-miR-29b-2-5p
- mmu-miR-3084-3p
- mmu-miR-130b-3p
- mmu-miR-181b-5p
- mmu-miR-329-3p
- mmu-miR-34b-5p
- mmu-miR-34a-5p
- mmu-miR-466q
- mmu-miR-362-3p
- mmu-miR-34c-5p
- mmu-miR-205-5p

microRNA set: leukocyte proliferation (GO:0070661)
